acylglycerol O-acyltransferase activity (GO:0016411)
Homo sapiens, miEAA, GO Annotations indirect mature

microRNAs (108):
hsa-miR-7112-5p, hsa-miR-411-5p, hsa-miR-23b-5p, hsa-miR-6813-3p, hsa-miR-17-5p, hsa-miR-4728-5p, hsa-miR-4731-5p, hsa-miR-6785-5p, hsa-miR-552-3p, hsa-miR-335-5p, hsa-miR-6880-5p, hsa-miR-939-3p, hsa-miR-6742-3p, hsa-miR-3910, hsa-miR-764, hsa-miR-8062, hsa-miR-1228-3p, hsa-miR-26a-5p, hsa-miR-6513-3p, hsa-miR-7151-3p, hsa-miR-652-3p, hsa-miR-4757-5p, hsa-miR-5589-5p, hsa-miR-7113-3p, hsa-miR-4735-5p,
hsa-miR-8074, hsa-miR-150-5p, hsa-miR-2113, hsa-miR-7854-3p, hsa-miR-6134, hsa-miR-4309, hsa-miR-4479, hsa-miR-6825-5p, hsa-miR-4763-5p, hsa-miR-30e-3p, hsa-miR-5739, hsa-miR-506-3p, hsa-miR-3714, hsa-miR-130b-5p, hsa-miR-5010-3p, hsa-miR-3123, hsa-miR-6744-3p, hsa-miR-1343-3p, hsa-miR-3198, hsa-miR-4465, hsa-miR-520h, hsa-miR-1249-5p, hsa-miR-5189-3p, hsa-miR-30a-3p, hsa-miR-20b-5p,
hsa-miR-1304-5p, hsa-miR-6823-5p, hsa-miR-26b-5p, hsa-miR-6727-3p, hsa-miR-30d-3p, hsa-miR-9500, hsa-miR-4701-5p, hsa-miR-1297, hsa-miR-197-3p, hsa-miR-4687-5p, hsa-miR-1976, hsa-miR-5582-5p, hsa-miR-6883-5p, hsa-miR-590-3p, hsa-miR-212-5p, hsa-miR-4294, hsa-miR-129-5p, hsa-miR-4279, hsa-miR-23a-5p, hsa-miR-6807-5p, hsa-miR-4308, hsa-miR-6504-3p, hsa-miR-93-5p, hsa-miR-656-5p, hsa-miR-4438,
hsa-miR-6791-5p, hsa-miR-4769-3p, hsa-miR-4794, hsa-miR-124-3p, hsa-miR-2277-5p, hsa-miR-519d-3p, hsa-miR-6832-5p, hsa-miR-6778-3p, hsa-miR-744-5p, hsa-miR-6747-3p, hsa-miR-520g-3p, hsa-miR-4524a-3p, hsa-miR-149-3p, hsa-miR-4524b-3p, hsa-miR-6852-5p, hsa-miR-8055, hsa-miR-6783-3p, hsa-miR-6878-3p, hsa-miR-664a-5p, hsa-miR-4722-3p, hsa-miR-6765-3p, hsa-miR-186-3p, hsa-miR-106b-5p, hsa-miR-155-5p, hsa-miR-4775,
hsa-miR-20a-5p, hsa-miR-4699-5p, hsa-miR-148b-3p, hsa-miR-4292, hsa-miR-6797-5p, hsa-miR-4727-5p, hsa-miR-6817-5p, hsa-miR-1289
